Phosphodiesterase 3B (PDE3B)
Therapeutic Target Database, patented-recorded target

Gene: PDE3B
Synonyms: cGMPinhibited 3',5'cyclic phosphodiesterase B; cGMP-inhibited 3',5'-cyclic phosphodiesterase B; Cyclic GMPinhibited phosphodiesterase B; Cyclic GMP-inhibited phosphodiesterase B; CGIPDE1; CGIPDE B; CGIP1; CGI-PDE B
Class: Phosphoric diester hydrolase
EC number: EC 3.1.4.17
Function: May play a role in fat metabolism. Regulates cAMP binding of RAPGEF3. Through simultaneous binding to RAPGEF3 and PIK3R6 assembles a signaling complex in which the PI3K gamma complex is activated by RAPGEF3 and which is involved in angiogenesis. Cyclic nucleotide phosphodiesterase with a dual-specificity for the second messengers cAMP and cGMP, which are key regulators of many important physiological processes.

Drugs by highest clinical status
Patented: US9388139, 12 (inhibitor); US8741907-compound-3 (inhibitor)
